Organism: Homo sapiens
Source: Harmonizome dataset COSMIC Cell Line Gene Mutation Profiles (part 2 of 2)
Set type: cell line
Association: gene-cell line associations by mutation of gene in cell line
Measurement: gene mutation by data aggregation

Genes, continued:
MROH2A, MROH7, MRPL21, MRPL44, MRPL45, MRPL46, MRPL58, MRPS11, MRPS14, MRPS15, MRPS2, MRPS22, MRPS23, MRPS27, MRPS30, MRPS5, MRRFP1, MRS2, MRTFB, MRTO4, MS4A14, MS4A2, MS4A3, MS4A5, MS4A8,
MSGN1, MSH3, MSH4, MSH5, MSH6, MSI1, MSI2, MSMB, MSMO1, MSR1, MTBP, MTHFD1, MTHFR, MTHFSD, MTM1, MTMR10, MTMR3, MTMR7, MTMR8, MTMR9, MTOR, MTR, MTSS1, MUC1, MUC12,
MUC15, MUC16, MUC17, MUC19, MUC2, MUC20, MUC21, MUC3A, MUC3B, MUC4, MUC5AC, MUC5B, MUC6, MUCL3, MUM1, MUSK, MX1, MXD1, MXRA5, MYADML2, MYBPC1, MYBPC2, MYBPH, MYCBP2, MYCBPAP,
MYCT1, MYF5, MYH1, MYH10, MYH13, MYH15, MYH2, MYH4, MYH6, MYH7, MYH8, MYH9, MYL10, MYL3, MYLIP, MYLK, MYLK2, MYO10, MYO15A, MYO16, MYO18A, MYO18B, MYO1B, MYO1F, MYO3A,
MYO5A, MYO5B, MYO7A, MYO7B, MYO9A, MYO9B, MYOC, MYOCD, MYOF, MYOM1, MYOM2, MYOT, MYPN, MYRIP, MYT1, MYT1L, MZF1, N4BP1, N4BP2, N4BP2L2, NAA16, NAA20, NAA25, NAA35, NAAA,
NAALADL1, NAALADL2, NACA, NACAD, NACC1, NAGLU, NAGPA, NAIF1, NALCN, NANOG, NAP1L3, NAP1L4, NAPB, NAPSA, NAV2, NAV3, NBAS, NBEA, NBEAL1, NBEAL2, NBPF20, NBPF3, NBPF6, NCAM1, NCAM2,
NCAN, NCAPG, NCBP1, NCF2, NCF4, NCK1, NCK2, NCKAP1, NCKAP1L, NCKAP5, NCOA3, NCOA6, NCOA7, NCOR1, NCOR2, NCS1, NDC1, NDC80, NDEL1, NDST1, NDST3, NDUFA10, NDUFA2, NDUFA9, NDUFB10,
NDUFS1, NDUFS6, NDUFV2, NEB, NECAB1, NEDD1, NEDD4, NEDD9, NEFL, NEIL1, NEIL3, NEK1, NEK11, NEK4, NEK5, NEK6, NEK9, NEMF, NET1, NETO1, NEU1, NEUROD4, NEUROD6, NEUROG1, NEXMIF,
NEXN, NF1, NFASC, NFATC2, NFE2L3, NFIA, NFS1, NFX1, NGFR, NHERF4, NHS, NHSL2, NIBAN1, NIBAN3, NID1, NIN, NINL, NIPAL1, NIPAL4, NIPBL, NIPSNAP2, NISCH, NKAPL, NKD2, NKTR,
NKX3-2, NKX6-3, NLGN1, NLGN4X, NLK, NLRC3, NLRP1, NLRP10, NLRP11, NLRP14, NLRP3, NLRP5, NLRP7, NLRP8, NMB, NMBR, NMD3, NMI, NMS, NMT2, NMUR1, NNMT, NOAZFP, NOC2L, NOC3L,
NOCT, NOG, NOL10, NOL4, NOL8, NOMO2, NOP14, NOP58, NOS1, NOS1AP, NOS2, NOTCH2, NOTCH3, NOTCH4, NOVA1, NOVA2, NOX5, NOXO1, NPAS3, NPAT, NPC1, NPC1L1, NPFFR1, NPFFR2, NPHP1,
NPHP4, NPR1, NPR3, NPTX2, NPY2R, NPY4R, NPY5R, NR0B1, NR1D2, NR1H4, NR1I3, NR2C1, NR2C2, NR2F1, NR4A2, NR4A3, NR5A1, NRAP, NRAS, NRBF2, NRCAM, NRG1, NRG3, NRIP1, NRIP3,
NRN1, NRROS, NRXN3, NSD1, NSD3, NSMCE2, NSMF, NSUN3, NSUN5P2, NSUN6, NT5C1B, NTN1, NTNG1, NTNG2, NTPCR, NTRK1, NTRK2, NTRK3, NTSR1, NUCB1, NUDT5, NUDT7, NUMA1, NUMB, NUP107,
NUP205, NUP42, NUP58, NUP62CL, NUP88, NUP98, NUTM2F, NWD1, NWD2, NXF1, NXF3, NXF5, NXN, NXPE1, NXPE2, NXPE4, OAZ3, OBI1, OBSCN, OBSL1, OCA2, OCM2, ODAD2, OFCC1, OGA,
OGDH, OGDHL, OGT, OIT3, OLFM4, OLFML1, OLFML2B, OLFML3, OPA1, OPCML, OPN3, OPN4, OPN5, OPRPN, OR10A7, OR10G2, OR10G3, OR10G4, OR10G9, OR10H4, OR10J3, OR10S1, OR10T2, OR10X1, OR11A1,
OR12D2, OR12D3, OR13A1, OR13C3, OR13C4, OR13D1, OR13G1, OR14A2, OR1D5, OR1E2, OR1F1, OR1I1, OR1L6, OR1N2, OR2A12, OR2A14, OR2A25, OR2A4, OR2A5, OR2AK2, OR2C1, OR2G2, OR2J1, OR2M3, OR2T2,
OR2T3, OR2T33, OR2T34, OR2T4, OR2W1, OR3A1, OR4A15, OR4C12, OR4C16, OR4C5, OR4D1, OR4D5, OR4D6, OR4E2, OR4F15, OR4K1, OR4K17, OR4K2, OR4L1, OR4M1, OR4N2, OR4N5, OR4Q3, OR51B2, OR51B4,
OR51G2, OR51J1, OR51M1, OR52A1, OR52D1, OR52E2, OR52H1, OR52J3, OR52R1, OR52W1, OR56A4, OR5A1, OR5B17, OR5D18, OR5H14, OR5H15, OR5I1, OR5K4, OR5L2, OR5M8, OR5M9, OR5T2, OR6C70, OR6C75, OR6K3,
OR6M1, OR6N1, OR6S1, OR6T1, OR6Y1, OR7C2, OR7D4, OR7G1, OR8B3, OR8J3, OR8K3, OR8S1, OR8U1, OR9G4, OR9I1, OR9Q2, ORC2, ORC5, ORM1, ORM2, OSBP, OSBP2, OSBPL3, OSBPL6, OSGEP,
OSMR, OSR1, OSTF1, OTOF, OTOG, OTOL1, OTOP1, OTOP2, OTOP3, OTOR, OTUD4, OTUD4P1, OTUD7A, OTX2, OVCH1, OXCT1, OXNAD1, OXR1, OXSR1, P2RX1, P2RX7, P2RY14, P3H1, P3H2, P4HA3,
PABIR3, PABPC3, PABPC4, PADI2, PADI3, PAIP1, PAK1, PAK5, PAK6, PALB2, PALMD, PALS1, PAM, PAN2, PAN3, PANK1, PANX3, PAPLN, PAPOLB, PAPPA, PAPSS1, PAQR9, PARL, PARP14, PARP15,
PARP4, PARP8, PARP9, PARS2, PARVB, PARVG, PASD1, PASK, PATJ, PATL1, PAX9, PBRM1, PBX2, PCBP4, PCDH1, PCDH11X, PCDH12, PCDH15, PCDH18, PCDH19, PCDH20, PCDH7, PCDH9, PCDHA1, PCDHA10,
PCDHA11, PCDHA13, PCDHA2, PCDHA3, PCDHA4, PCDHA6, PCDHA7, PCDHAC1, PCDHB1, PCDHB10, PCDHB11, PCDHB13, PCDHB14, PCDHB16, PCDHB18P, PCDHB2, PCDHB4, PCDHB5, PCDHB6, PCDHB7, PCDHB8, PCDHG@, PCDHGA1, PCDHGA11, PCDHGA2,
PCDHGA4, PCDHGA5, PCDHGA6, PCDHGA9, PCDHGB1, PCDHGB2, PCDHGB3, PCDHGB4, PCDHGC3, PCED1A, PCF11, PCGF5, PCLO, PCM1, PCMTD1, PCNX1, PCSK4, PCSK5, PCSK6, PCTP, PCYOX1, PCYT1B, PDCD11, PDCD6IP, PDCL2,
PDE10A, PDE11A, PDE1A, PDE1B, PDE1C, PDE3A, PDE3B, PDE4B, PDE4D, PDE4DIP, PDE5A, PDE6A, PDE7B, PDE8B, PDGFD, PDGFRA, PDGFRB, PDHA2, PDHX, PDIA2, PDIA3, PDIA4, PDLIM7, PDS5B, PDSS1,
PDSS2, PDZD2, PDZD4, PDZK1, PDZRN4, PEAK1, PEAR1, PEG3, PELI3, PEX1, PEX19, PEX6, PFDN1, PFKFB2, PFKFB3, PFKM, PGBD1, PGBD3, PGBD4, PGBD5, PGD, PGK2, PGLYRP4, PGM5, PGR,
PHACTR1, PHACTR3, PHACTR4, PHC1P1, PHEX, PHF10, PHF11, PHF14, PHF20, PHF20L1, PHF21A, PHF21B, PHF24, PHF3, PHIP, PHKB, PHLDB2, PHLPP1, PHOSPHO2, PHOX2B, PHRF1, PHTF1, PHTF2, PHYH, PI16,
PI4KA, PIEZO2, PIF1, PIGM, PIGN, PIGR, PIGT, PIGU, PIGZ, PIK3C2A, PIK3C2G, PIK3C3, PIK3CA, PIK3CB, PIK3CD, PIK3CG, PIK3R4, PIKFYVE, PINK1, PITPNB, PITPNC1, PITPNM1, PITRM1, PIWIL1, PIWIL3,
PJA2, PKD1, PKD1L1, PKD2L1, PKD2L2, PKDREJ, PKHD1, PKHD1L1, PKIA, PKIB, PKM, PKP1, PLA2G4C, PLA2G6, PLA2R1, PLAAT3, PLAC1, PLAT, PLAUR, PLB1, PLCB1, PLCB3, PLCB4, PLCD3, PLCE1,
PLCH1, PLCH2, PLCL1, PLCL2, PLCXD3, PLCZ1, PLD1, PLEC, PLEK, PLEKHA4, PLEKHA5, PLEKHA6, PLEKHA8, PLEKHG2, PLEKHG4B, PLEKHG7, PLEKHH2, PLEKHM2, PLEKHO1, PLG, PLIN4, PLK2, PLOD3, PLPPR4, PLSCR1,
PLTP, PLXNA1, PLXNA2, PLXNA4, PLXNB3, PMCH, PML, PMP22, PMS2, PNISR, PNLDC1, PNPLA6, PNPT1, POC1B, POC5, PODN, PODXL, POGLUT2, POGZ, POLD1, POLE, POLE2, POLG, POLG2, POLH,
POLI, POLM, POLQ, POLR1B, POLR1C, POLR2A, POLR2B, POLRMT, POM121, POM121C, POM121L12, POM121L2, POMT2, PON1, PON3, POSTN, POTEA, POTEF, POTEI, POU3F2, POU4F2, POU5F2, POU6F2, PPFIA1, PPFIA4,
PPFIBP1, PPFIBP2, PPHLN1, PPIAL4G, PPIL2, PPIL3, PPIL6, PPIP5K2, PPM1D, PPM1J, PPM1K, PPM1N, PPP1R12A, PPP1R16B, PPP1R1A, PPP1R21, PPP1R3A, PPP1R8, PPP1R9A, PPP2R2A, PPP2R2B, PPP2R2C, PPP2R3A, PPP2R5E, PPP3CB,
PPP3R2, PPP4R1, PPP4R3A, PPP6C, PPRC1, PPWD1, PRAME, PRAMEF11, PRB1, PRB2, PRCP, PRDM1, PRDM14, PRDM16, PRDM2, PRDM4, PRDM9, PRDX2, PRDX3, PRELP, PREP, PREX1, PREX2, PRICKLE1, PRIM2,
PRIMPOL, PRKAA2, PRKAG2, PRKAG3, PRKCA, PRKCB, PRKCI, PRKD1, PRKD3, PRKDC, PRKG1, PRKN, PRL, PRLR, PRMT3, PRMT9, PROKR2, PROM1, PROX1, PROX2, PRP4K, PRPF18, PRPF19, PRPF38B, PRPF8,
PRR13, PRR14L, PRRC2B, PRRC2C, PRRG3, PRRT2, PRRX2, PRSS37, PRSS50, PRSS55, PRSS58, PRTG, PRUNE1, PRUNE2, PRX, PSAP, PSG1, PSG2, PSG3, PSG4, PSG6, PSIP1, PSMB11, PSMB3, PSMC3,
PSMC5, PSMD1, PSMD10, PSMD8, PSMF1, PSTPIP1, PTBP1, PTCD1, PTCH1, PTCH2, PTGDS, PTGER2, PTGES3L, PTGES3L-AARSD1, PTGFRN, PTGR3, PTGS1, PTGS2, PTH1R, PTK2, PTK7, PTOV1, PTP4A1, PTP4A3, PTPN11,
PTPN13, PTPN21, PTPN22, PTPN3, PTPN4, PTPN7, PTPRA, PTPRE, PTPRM, PTPRN, PTPRN2, PTPRQ, PTPRR, PTPRS, PTPRT, PTPRU, PTPRZ1, PTRH2, PTS, PTX3, PTX4, PUM1, PUM2, PURG, PUS7,
PWP2, PWWP2A, PWWP3B, PXDN, PXDNL, PXK, PXYLP1, PYGL, PYHIN1, PYROXD2, PZP, QKI, QRICH2, QSER1, QSOX2, QTMAN, QTRT2, R3HCC1L, RAB11A, RAB11FIP4, RAB18, RAB22A, RAB23, RAB2B, RAB37,
RAB38, RAB3GAP2, RAB3IL1, RAB5A, RAB6B, RAB8B, RABEP1, RABEP2, RABGAP1L, RABGEF1, RABGGTA, RABL2A, RABL2B, RABL3, RABL6, RAC2, RACK1, RAD18, RAD21, RAD21L1, RAD23A, RAD50, RAD51AP1, RAD51AP2, RAD51D,
RAD54B, RAD54L2, RAD9A, RADIL, RAG1, RAG2, RAI1, RALBP1, RALGAPA1, RALGAPA2, RALGDS, RALYL, RANBP2, RANBP3L, RAP1A, RAP1GAP2, RAPGEF1, RAPGEF3, RAPGEF4, RAPGEF5, RAPGEF6, RAPSN, RARS1, RASA1, RASA2,
RASAL2, RASAL3, RASGRF1, RASGRF2, RASGRP2, RASGRP3, RASSF5, RASSF9, RAVER1, RAX2, RBAK, RBBP6, RBBP8, RBL1, RBM15, RBM22, RBM28, RBM39, RBM42, RBM45, RBM5, RBM6, RBM7, RBMS3, RBMX,
RBP3, RBSN, RC3H1, RC3H2, RCAN2, RCBTB1, RCL1, RCVRN, RDH14, RDX, RECQL4, REEP2, RELN, REP15, RESP18, REST, RET, RETREG1, REV3L, RFC1, RFC3, RFC4, RFC5, RFK, RFPL1,
RFPL3, RFTN1, RFTN2, RFX6, RFXAP, RGMA, RGPD2, RGPD3, RGS1, RGS13, RGS20, RGS22, RGS3, RGS4, RGS7, RHBDD1, RHBDL3, RHOBTB1, RHOBTB3, RHOC, RHOT2, RHOXF1, RIBC2, RIC1, RIC8B,
RIF1, RIGI, RIMBP2, RIMS1, RIMS2, RIMS4, RIN3, RINT1, RIPK1, RIPOR2, RIT2, RLF, RLIM, RMDN1, RMND5A, RNASE11, RNASEL, RNASET2, RND2, RND3, RNF111, RNF113B, RNF139, RNF157, RNF17,
RNF180, RNF213, RNF216, RNF220, RNF31, RNF32, RNF4, RNF43, RNF6, RNFT2, RNMT, RO60, ROBO1, ROBO2, ROCK1, ROCK2, ROPN1B, ROPN1L, ROR1, ROR2, RORA, RORB, RORC, ROS1, RP1,
RP1L1, RPAP1, RPAP2, RPF1, RPF2, RPH3A, RPL22L1, RPL26L1, RPL6, RPL7, RPL7A, RPN1, RPP30, RPS18, RPS19, RPS2, RPS4XP21, RPS6KA1, RPS6KA5, RPS6KC1, RPS8, RPTOR, RPUSD3, RRAGA, RRAGC,
RRAGD, RRBP1, RRH, RRM1, RRM2B, RRN3, RRP36, RSAD2, RSL1D1, RSPH10B, RSPH6A, RSPO2, RSRC1, RTEL1, RTF1, RTL5, RTL9, RTN1, RTN3, RTN4, RTP2, RUBCN, RUFY1, RUFY3, RUFY4,
RUNX2, RUSC1, RUVBL2, RWDD2B, RXFP3, RXRG, RYBP, RYR1, RYR2, RYR3, S100A1, S100A11, S100A9, S1PR1, SACK1A, SACK1B, SACK1D, SACS, SALL3, SALL4, SAMD11, SAMD3, SAMD9L, SAMM50, SANBR,
SARAF, SARM1, SARNP, SART3, SASH1, SATB2, SAXO6, SBDS, SBF2, SBK1, SBNO2, SCAF11, SCAF4, SCAI, SCAND3, SCAP, SCAPER, SCARF2, SCD5, SCFD1, SCFD2, SCG3, SCGB3A2, SCHIP1, SCN10A,
SCN11A, SCN1A, SCN1B, SCN2A, SCN2B, SCN3A, SCN3B, SCN4A, SCN5A, SCN7A, SCN8A, SCN9A, SCNN1B, SCRG1, SCRIB, SCRN1, SCTR, SCUBE2, SCUBE3, SCYL2, SDAD1, SDHAF3, SDK1, SDR16C5, SDR9C7,
SDS, SEC14L3, SEC14L6, SEC16B, SEC22A, SEC23B, SEC23IP, SEC24B, SEC62, SECISBP2L, SEH1L, SEL1L3, SELENOP, SEMA3A, SEMA3C, SEMA3D, SEMA3E, SEMA4G, SEMA5A, SEMA5B, SEMA6A, SEMA6D, SEMA7A, SEMG1, SEMG2,
SENP3, SENP8, SEPTIN11, SEPTIN14, SEPTIN7, SERGEF, SERINC1, SERPINA11, SERPINA9, SERPINB13, SERPINB2, SERPINB7, SERPING1, SERPINI1, SESN2, SESN3, SETD1A, SETD1B, SETD2, SETD3, SETD5, SETX, SF3B2, SF3B4, SF3B6,
SFI1, SFPQ, SFSWAP, SFTPB, SFXN1, SGCG, SGK3, SGO2, SGPL1, SGSM1, SH2B3, SH2D5, SH2D7, SH3BGR, SH3GL2, SH3KBP1, SH3PXD2B, SH3RF2, SH3RF3, SHANK2-AS3, SHANK3, SHARPIN, SHC1, SHCBP1, SHCBP1L,
SHISA3, SHISA6, SHISA9, SHMT1, SHMT2, SHPRH, SHQ1, SHTN1, SI, SIAE, SIAH3, SIGLEC1, SIGLEC10, SIGLEC11, SIGLEC12, SIGLEC7, SIGLEC8, SIGLEC9, SIK3, SIL1, SIM1, SIMC1, SIN3A, SIPA1L2, SIRAL2,
SIRPA, SIRPG, SIX4, SKA3, SKAP1, SKAP2, SKIC2, SKIL, SKOR2, SKP2, SLA2, SLC10A7, SLC11A1, SLC12A1, SLC12A2, SLC12A6, SLC12A9, SLC13A2, SLC13A3, SLC14A1, SLC14A2, SLC15A1, SLC15A4, SLC16A10, SLC16A12,
SLC16A14, SLC16A4, SLC16A7, SLC16A9, SLC17A1, SLC17A4, SLC17A6, SLC17A8, SLC18A2, SLC18A3, SLC1A2, SLC1A3, SLC1A6, SLC20A2, SLC22A1, SLC22A11, SLC22A12, SLC22A13, SLC22A14, SLC22A17, SLC22A2, SLC22A23, SLC22A7, SLC22A8, SLC23A3,
SLC24A5, SLC25A1, SLC25A12, SLC25A13, SLC25A18, SLC25A2, SLC25A26, SLC25A3, SLC25A36, SLC25A39, SLC25A47, SLC25A51, SLC25A53, SLC26A11, SLC26A2, SLC26A5, SLC26A7, SLC26A8, SLC26A9, SLC27A3, SLC27A5, SLC27A6, SLC28A2, SLC28A3, SLC29A4,
SLC2A10, SLC2A11, SLC2A13, SLC2A14, SLC2A3, SLC30A10, SLC30A4, SLC30A8, SLC35A1, SLC35F2, SLC35F3, SLC36A4, SLC37A3, SLC38A1, SLC38A12, SLC38A2, SLC38A6, SLC39A6, SLC41A2, SLC43A3, SLC45A2, SLC45A3, SLC46A3, SLC49A4, SLC4A1,
SLC4A10, SLC4A2, SLC4A5, SLC4A8, SLC5A11, SLC5A12, SLC5A4, SLC5A7, SLC66A3, SLC67A1, SLC6A1, SLC6A11, SLC6A13, SLC6A15, SLC6A17, SLC6A18, SLC6A19, SLC6A20, SLC6A3, SLC6A4, SLC6A5, SLC6A9, SLC7A10, SLC7A4, SLC7A9,
SLC8A1, SLC8A3, SLC8B1, SLC9A2, SLC9A6, SLC9A8, SLC9B2, SLC9C1, SLC9D1, SLCO1A2, SLCO1B1, SLCO1B3, SLCO2A1, SLCO4C1, SLCO5A1, SLCO6A1, SLF1, SLFN12, SLFN12L, SLFN5, SLIT1, SLIT2, SLIT3, SLITRK2, SLITRK4,
SLITRK5, SLK, SLMAP, SLTM, SMAD2, SMAD3, SMAD9, SMARCA1, SMARCA4, SMARCAL1, SMARCC1, SMC1B, SMC2, SMC3, SMC4, SMCP, SMCR8, SMG1, SMG7, SMO, SMPD1, SMTNL1, SMU1, SMURF1, SMYD3,
SMYD4, SMYD5, SNAI2, SNAP91, SNAPC1, SNAPC3, SNAPC4, SND1, SNTA1, SNTG1, SNTG2, SNUPN, SNX1, SNX14, SNX15, SNX19, SNX2, SNX29, SNX4, SNX5, SNX7, SNX8, SOCS5, SOD2, SOHLH2,
SORBS1, SORBS2, SORCS2, SORL1, SORT1, SOS1, SOS2, SOWAHB, SOX13, SOX30, SOX5, SOX7, SP140L, SP4, SPA17, SPACA1, SPAG17, SPAM1, SPATA1, SPATA17, SPATA22, SPATA7, SPATA9, SPCS1, SPECC1,
SPECC1L, SPEF2, SPEG, SPEN, SPG11, SPG7, SPHK1, SPHKAP, SPIB, SPICE1, SPIN1, SPINK5, SPINK7, SPINK9, SPMAP2, SPMIP8, SPO11, SPOCK2, SPON1, SPOPL, SPP2, SPPL2C, SPRED1, SPRED3, SPRTN,
SPRY1, SPRY4, SPRYD7, SPTA1, SPTAN1, SPTB, SPTBN1, SPTBN4, SPTBN5, SPTLC1, SPTLC2, SPZ1, SRCAP, SRCIN1, SREK1, SRF, SRFBP1, SRGAP1, SRGAP3, SRM, SRP54, SRP72, SRPK3, SRPRB, SRR,
SRRD, SRRM2, SRRM3, SRRM4, SRSF11, SRSF5, SRSF6, SS18, SSC5D, SSH1, SSH2, SSR1, SSRP1, SSUH2, SSX2IP, ST14, ST18, ST3GAL6, ST6GALNAC2, ST7, ST8SIA1, ST8SIA2, ST8SIA5, ST8SIA6, STAB1,
STAB2, STAG1, STAG2, STAG3, STAM, STAM2, STAR, STARD10, STARD13, STARD4, STARD9, STAT1, STAT4, STAU1, STAU2, STEAP4, STK10, STK11IP, STK17B, STK25, STK31, STK36, STMN1, STON1, STON1-GTF2A1L,
STRADA, STRC, STRIP2, STX12, STX8, STXBP5, STXBP5L, SUCLG1, SUFU, SULF1, SULT1C4, SUN3, SUPT16H, SUPT7L, SUSD1, SUSD2, SUZ12, SV2A, SV2B, SV2C, SVEP1, SVIL, SVOPL, SYCP1, SYCP2,
SYDE1, SYMPK, SYNCRIP, SYNE1, SYNE2, SYNE3, SYNJ1, SYNM, SYNPO2, SYNPO2L, SYNRG, SYT10, SYT12, SYT14, SYT15, SYT16, SYT6, SYTL2, SYTL5, SZT2, TACO1, TAF1L, TAF3, TAF4, TAF7,
TAF9, TAFA3, TAFA5, TAGAP, TAGLN2, TALDO1, TANC1, TANK, TAOK1, TAP2, TAPT1, TAS2R1, TAS2R14, TAS2R20, TAS2R39, TAS2R60, TAS2R8, TAT, TAX1BP1, TBC1D1, TBC1D12, TBC1D15, TBC1D20, TBC1D21, TBC1D23,
TBC1D30, TBC1D9, TBCCD1, TBP, TBX19, TBX4, TBXAS1, TCEA2, TCEA3, TCEANC2, TCERG1, TCF20, TCF4, TCHH, TCHHL1, TCL1A, TCN2, TCP11L2, TCTN2, TDRD10, TDRD12, TDRD6, TDRD7, TDRD9, TDRKH,
TEAD2, TEAD3, TECRL, TECTA, TEF, TEK, TEKT1, TEKT2, TEKT3, TENM1, TENM2, TENM4, TEP1, TERB1, TERF2IP, TES, TESPA1, TET1, TET2, TET3, TEX10, TEX12, TEX13A, TEX14, TEX15,
TEX30, TFAM, TFAP2A, TFAP4, TFB1M, TFF1, TFG, TFPI, TG, TGFBR1, TGFBR2, TGFBRAP1, TGIF1, TGM4, TGM7, TH, THADA, THAP5, THAP9, THBS4, THEM5, THEMIS, THNSL1, THOC2, THRAP3,
THSD1, THSD4, THSD7A, THSD7B, TIAL1, TIAM1, TICAM2, TIGD3, TIGD5, TIMD4, TIMM44, TIMM9, TIMMDC1, TIPE2, TJP2, TK2, TKTL2, TLCD2, TLE3, TLK1, TLK2, TLL1, TLN1, TLR1, TLR2,
TLR5, TLR6, TLR7, TLR9, TM6SF1, TM7SF3, TMC1, TMC2, TMC3, TMC5, TMC8, TMCC1, TMCC3, TMED1, TMED2, TMED3, TMED5, TMED8, TMEFF2, TMEM106B, TMEM108, TMEM117, TMEM119, TMEM126B, TMEM130,
TMEM131, TMEM131L, TMEM132A, TMEM132B, TMEM145, TMEM150A, TMEM156, TMEM161B, TMEM165, TMEM169, TMEM176B, TMEM178A, TMEM181, TMEM185A, TMEM198, TMEM201, TMEM203, TMEM216, TMEM25, TMEM38B, TMEM41B, TMEM45B, TMEM50B, TMEM62, TMEM63A,
TMEM67, TMEM68, TMEM94, TMIGD1, TMOD1, TMOD2, TMPO, TMPRSS11B, TMPRSS11E, TMPRSS11F, TMPRSS12, TMPRSS6, TMPRSS7, TMPRSS9, TMTC1, TMX3, TNFAIP6, TNFRSF11B, TNFRSF17, TNFRSF1A, TNFRSF8, TNFSF18, TNKS, TNKS2, TNN,
TNNI2, TNNT3, TNRC18, TNRC6A, TNS1, TNS2, TNXB, TOGARAM1, TOMM70, TONSL, TOP1, TOP2A, TOPBP1, TOR1A, TOR1AIP1, TOR1AIP2, TOX, TP53, TP53BP1, TP53RK, TP63, TPM4, TPO, TPP1, TPR,
TPRG1, TPTE, TPTE2, TRA2A, TRA2B, TRAF4, TRAF6, TRAM1, TRAM1L1, TRAP1, TRAPPC10, TRAPPC3L, TRAPPC8, TRDN, TREML2, TRERF1, TRHDE, TRHR, TRIM17, TRIM2, TRIM24, TRIM25, TRIM33, TRIM36, TRIM37,
TRIM42, TRIM43, TRIM49B, TRIM50, TRIM54, TRIM58, TRIM59, TRIM60, TRIM63, TRIM64B, TRIM66, TRIM68, TRIM69, TRIM7, TRIM71, TRIM72, TRIM9, TRIML1, TRIML2, TRIO, TRIP10, TRIP11, TRIP12, TRIT1, TRMT11,
TRMT13, TRMT1L, TRMT2B, TRNAU1AP, TRPA1, TRPC1, TRPC4AP, TRPC6, TRPC7, TRPM1, TRPM2, TRPM3, TRPM6, TRPM7, TRPV1, TRPV2, TRPV3, TRPV4, TRPV5, TRPV6, TRRAP, TSC1, TSGA10, TSGA10IP, TSHB,
TSHR, TSHZ1, TSHZ2, TSHZ3, TSLIG3A, TSNARE1, TSPAN11, TSPAN33, TSPO2, TSPOAP1, TSPYL2, TSR1, TSSK1B, TTBK1, TTC13, TTC17, TTC21A, TTC21B, TTC23, TTC27, TTC28, TTC29, TTC6, TTC7A, TTI1,
TTLL3, TTLL7, TTN, TTYH2, TUB, TUBA1A, TUBA3E, TUBGCP4, TUBGCP5, TUFT1, TULP1, TULP2, TULP3, TULP4, TUT4, TUT7, TXLNB, TXNDC16, TXNDC2, TXNL4B, TXNRD1, TXNRD3, TYRO3, TYRP1, TYW1,
TYW5, U2SURP, UBA1, UBA5, UBASH3A, UBASH3B, UBD, UBE2C, UBE2G2, UBE2Q2, UBE3A, UBE3B, UBE3C, UBL3, UBLCP1, UBN1, UBQLN3, UBR2, UBR3, UBR4, UBR5, UFL1, UGP2, UGT1A5, UGT2A1,
UGT2B10, UGT2B28, UGT2B4, UGT2B7, UGT3A2, UHMK1, ULBP1, ULK2, ULK4, UNC13A, UNC13B, UNC13C, UNC45A, UNC5A, UNC5D, UNC79, UNC80, UNK, UPF3A, UPF3B, UPK1B, UPP2, UQCRC2, URB2, USF3,
USH1G, USH2A, USP13, USP18, USP19, USP2, USP20, USP24, USP25, USP28, USP29, USP30, USP31, USP33, USP34, USP36, USP37, USP38, USP40, USP44, USP45, USP6, USP6NL, USP8, USPL1,
UST, UTP11, UTP20, UTRN, UVRAG, VANGL1, VANGL2, VASH2, VAT1, VAT1L, VBP1, VCAM1, VCAN, VCF2, VCL, VEGFB, VEPH1, VIL1, VIM, VIT, VLDLR, VMO1, VMP1, VN2R1P, VNN1,
VPS13A, VPS13B, VPS13C, VPS13D, VPS18, VPS26A, VPS26C, VPS29, VPS36, VPS39, VPS45, VPS4B, VPS50, VPS8, VRK1, VRK3, VSIG10, VSTM2A, VSTM4, VSX1, VWA3B, VWA5A, VWA5B1, VWA8, VWDE,
VWF, WAC, WAPL, WARS1, WASH4P, WASHC4, WASHC5, WASL, WBP2NL, WDFY2, WDFY3, WDFY4, WDHD1, WDPCP, WDR1, WDR17, WDR19, WDR24, WDR27, WDR3, WDR33, WDR38, WDR59, WDR62, WDR64,
WDR7, WDR83, WDR87, WDR91, WEE2, WFDC3, WFDC6, WIF1, WIPF1, WIPF3, WIPI1, WIPI2, WNK1, WNK3, WNT2, WRN, WRNIP1, WSCD1, WSCD2, WT1, WTAP, WWC1, WWC2, WWP1, XDH,
XIAP, XIRP2, XKRX, XPO1, XPO4, XPO6, XRCC1, XRCC5, XRCC6, XRN1, XRN2, XRRA1, XYLB, YBX2, YEATS2, YIPF4, YLPM1, YME1L1, YTHDC2, YTHDF1, YWHAH, ZAN, ZAP70, ZBED4, ZBTB10,
ZBTB16, ZBTB34, ZBTB35, ZBTB38, ZBTB4, ZBTB41, ZBTB48, ZBTB49, ZBTB5, ZBTB7C, ZC2HC1A, ZC3H10, ZC3H12B, ZC3H13, ZC3H14, ZC3H15, ZC3H18, ZC3H7B, ZC3HAV1, ZC3HC1, ZCCHC2, ZDBF2, ZDHHC11B, ZDHHC13, ZDHHC16,
ZDHHC22, ZDHHC23, ZDHHC3, ZDHHC7, ZDHHC8, ZEB1, ZFAND3, ZFAT, ZFC3H1, ZFHX2, ZFHX3, ZFHX4, ZFP2, ZFP3, ZFP30, ZFP41, ZFP64, ZFP69, ZFP69B, ZFPM2, ZFYVE16, ZFYVE26, ZGLP1, ZIC1, ZIC4,
ZIK1, ZIM2, ZKSCAN1, ZKSCAN2, ZKSCAN7, ZKSCAN8, ZMAT1, ZMYM1, ZMYM4, ZMYND12, ZMYND8, ZNF10, ZNF100, ZNF101, ZNF106, ZNF107, ZNF114, ZNF117, ZNF124, ZNF132, ZNF140, ZNF143, ZNF148, ZNF154, ZNF157,
ZNF160, ZNF165, ZNF17, ZNF175, ZNF177, ZNF180, ZNF181, ZNF185, ZNF189, ZNF19, ZNF197, ZNF214, ZNF217, ZNF225, ZNF229, ZNF234, ZNF235, ZNF248, ZNF250, ZNF251, ZNF253, ZNF257, ZNF264, ZNF267, ZNF273,
ZNF28, ZNF280A, ZNF280B, ZNF285, ZNF286A, ZNF287, ZNF3, ZNF300, ZNF304, ZNF311, ZNF317, ZNF318, ZNF322P1, ZNF331, ZNF333, ZNF334, ZNF33A, ZNF33B, ZNF341, ZNF345, ZNF347, ZNF354A, ZNF354C, ZNF358, ZNF365,
ZNF366, ZNF37A, ZNF382, ZNF397, ZNF398, ZNF404, ZNF407, ZNF408, ZNF415, ZNF418, ZNF420, ZNF425, ZNF426, ZNF429, ZNF43, ZNF432, ZNF439, ZNF44, ZNF440, ZNF441, ZNF442, ZNF451, ZNF462, ZNF467, ZNF470,
ZNF471, ZNF473, ZNF479, ZNF480, ZNF484, ZNF485, ZNF486, ZNF490, ZNF491, ZNF492, ZNF496, ZNF507, ZNF512, ZNF512B, ZNF516, ZNF518A, ZNF521, ZNF525, ZNF528, ZNF529, ZNF532, ZNF534, ZNF536, ZNF540, ZNF546,
ZNF554, ZNF555, ZNF556, ZNF559, ZNF561, ZNF563, ZNF565, ZNF568, ZNF569, ZNF571, ZNF572, ZNF574, ZNF577, ZNF583, ZNF596, ZNF606, ZNF608, ZNF609, ZNF610, ZNF613, ZNF614, ZNF615, ZNF616, ZNF618, ZNF619,
ZNF626, ZNF638, ZNF644, ZNF646, ZNF655, ZNF66, ZNF660, ZNF662, ZNF665, ZNF667, ZNF669, ZNF675, ZNF676, ZNF677, ZNF678, ZNF679, ZNF680, ZNF692, ZNF700, ZNF704, ZNF705G, ZNF709, ZNF71, ZNF714, ZNF716,
ZNF717, ZNF721, ZNF729, ZNF730, ZNF732, ZNF74, ZNF746, ZNF76, ZNF763, ZNF765, ZNF766, ZNF77, ZNF770, ZNF772, ZNF773, ZNF774, ZNF777, ZNF780B, ZNF781, ZNF783, ZNF788P, ZNF789, ZNF79, ZNF790, ZNF793,
ZNF800, ZNF804A, ZNF804B, ZNF808, ZNF812P, ZNF814, ZNF827, ZNF830, ZNF831, ZNF836, ZNF84, ZNF841, ZNF844, ZNF846, ZNF850, ZNF852, ZNF862, ZNF875, ZNF878, ZNF880, ZNF90, ZNF91, ZNF99, ZNFX1, ZNRF4,
ZP4, ZPR1, ZRANB3, ZRSR2P1, ZSCAN1, ZSCAN2, ZSCAN29, ZSCAN32, ZSWIM3, ZSWIM6, ZUP1, ZW10, ZWILCH, ZYG11A, ZZEF1, ZZZ3

Gene set: HT-115
Human colon carcinoma cell line. (BRENDA Tissue and Enzyme Source Ontology, BTO_0003460)
